STK3 (serine/threonine kinase 3)
Homo sapiens, KEA3, prePPI library

Content: binding partners predicted by PrePPI

Interacting proteins (864):
RRAGC, THAP12, VPS36, SPRED2, PRKACB, PSME2, CAMKV, EPHA4, PPFIA1, CACYBP, MARVELD2, EGFR, GPSM2, CAV1, HSPE1, NCOR1, IFNAR1, CDK1, FAM9B, SRD5A3, COPB1, MATK, GTF3C3, SOD2, ZDHHC17,
NEK2, ACACA, PBK, BRD7, PIK3R3, CDK11A, MAPKAPK5, PRKD2, MCC, MAST2, VRK2, UBB, TXK, PPP1R12A, CLK1, FES, XPO1, MAP1S, EZR, LYN, BTK, RAE1, LATS2, TWF1, BAZ2B,
CTR9, EPHB1, APP, UBQLN4, STK26, SP140L, WWTR1, HMGB2, BRPF3, CHEK1, MAP2K6, SNX1, MAP3K21, IL6ST, ZEB2, RBCK1, TLE1, EPHA10, PHKG2, RAD23B, TCF7L2, FLT1, SNX2, SFRP5, ATM,
STK32C, PLS3, PPP2R5A, BIN3, MAPK3, CUL5, TEK, WNK3, NOTCH2, SLK, TAOK3, SPECC1L, FERMT3, CAMK2D, ADRB2, BRCA1, RPS6KA6, DYRK4, HERPUD1, BAG4, VAPA, H2BC17, ABI2, NF2, CAB39L,
SPRED1, CCND1, BAZ1A, OTUD7B, STX3, CD74, FER, LCORL, ROCK2, TBL1X, VCP, MAP4K1, TEAD3, ROR2, ISG15, TFPT, CNKSR1, CTNNBIP1, HIPK4, DYRK3, MKNK1, BMPR2, UBC, ING4, FGFR3,
CASP3, UHMK1, PPP2R5E, HNF1A, ACVR1C, CELSR2, FYN, STK11, PALS1, NUAK1, SFRP2, IKBKB, CSNK2A1, PLK4, SNX17, HSPA14, RPS6KA2, CASK, TP53, UBTF, RIOK3, ITK, NHERF1, HSPA8, TEAD4,
PTPN14, DCLK1, YES1, TMUB2, CSNK1G2, CAPN7, YAP1, CDK16, YWHAG, UPF2, HSPA13, MAP3K8, CDKL3, PDPK1, PRP4K, MARK1, SMARCE1, HSPA1L, FERMT2, RASA1, PLD2, PKMYT1, TTC17, TEAD2, HIPK2,
BAG1, ABL1, GMCL1, STRADB, KIT, EPB41L5, SGK3, WLS, HBP1, PHACTR1, CDK14, PPM1A, PPP3CA, ATG4B, NRBP2, TTBK2, CDK13, NEK1, NEK6, STAT3, CDC42, GLI3, MAP2K7, MIER1, ATP6V1A,
CBY1, DRAXIN, UBL4B, DYNC1H1, SOX17, ERN1, VRK1, RAB10, DAPK1, MRPS5, SOCS2, RPGRIP1L, UBL5, MAP3K14, TP53RK, CTTNBP2NL, CEP128, CSNK1A1, NEK7, NKIRAS1, CDC42BPG, CDC27, MAP3K2, CDK6, BACH1,
H2BC12, GABARAPL1, BMPR1A, PTK2B, RASSF1, IRAK1, CCNY, CDC37, DKK3, VAV3, GNA13, RHOBTB2, MAP3K3, DVL1P1, TAOK2, STRN, BMPR1B, CAMK2B, TIMM9, STK16, BAZ1B, EPHA5, PSME3, PKN2, CLK2,
MAPK14, TTC9C, GRK3, ATXN1, PPP2CA, FZD5, MAPK11, MAFG, TSSK2, VARS1, CDK11B, HMGXB4, PLCB4, SOX2, MAPKAPK3, SHARPIN, IRAK3, ZRANB1, PFDN5, PSME1, MAST1, CRK, CCNB1, TRIB3, RPS6KA5,
SDHD, YWHAZ, CAMK2G, MAP4K4, RPS6KB2, WNT7A, MOB4, EP300, H4C16, FEM1C, ATP5F1B, AXIN2, CDK8, LATS1, COBL, SRP54, NKX2-1, PRKCE, CUL3, AURKC, SAMD9, KSR1, MAP3K5, MAP3K10, AAK1,
UQCRFS1, MYLK, STX7, POMK, PPFIA4, RCOR3, SENP2, TNIK, MAST4, SCYL1, MAP3K7, TNK2, CLK4, CDK3, CLTC, FRK, RBM25, SNX27, MKNK2, DR1, BUB1B, DVL3, PPP2CB, SFRP1, CSNK1E,
SHC1, OASL, TLN1, ATP1B1, TLK1, RASSF5, CSK, MBP, MAP1LC3A, MAPK10, WWOX, JAG1, SULT2A1, SH3GLB2, TNFAIP1, RSF1, RPS6KA3, PDGFRB, TTK, MINK1, LECT2, MARK2, LEF1, PRKD3, ATP5F1C,
ILK, LDB1, SBK2, PPP1R2P1, MET, NSUN5, LRP1, TADA2A, CSNK1D, CHUK, POU5F1, TSPYL1, SYK, ORM2, ULK2, FRS2, HSP90AA1, ACVR1B, PRKAA2, YWHAH, ULK3, GBP2, ADCYAP1, TRIM24, IFNAR2,
CMTR1, UBQLN2, ERN2, DAPK2, FGFR1OP2, LMTK2, WWC1, CAMK2A, STK39, PIK3C2A, RAD23A, PIK3CA, PPP1R2B, GNAQ, DEDD, GRK1, STK32A, UBD, PRDX1, FRZB, CSNK1A1L, UBE2B, CDK10, MITF, CTNNA1,
PRKCG, TLE2, SNX13, TSSK3, DAPK3, LRRK2, CIT, LRP6, PRKCQ, NUB1, SOCS6, TERF1, JAK2, CFAP298, MAP3K4, DCLK2, STRADA, ELAVL1, STK38, SCYL3, STRN4, BRD10, PRKCB, PICK1, IFI16,
EIF2AK1, TEC, RPL13, MAP3K1, FREM1, MIER3, PRKCD, BARD1, MDFI, PAK1, GRB2, EIF4EBP1, ESYT2, CUL2, EPHA3, CLIC4, ABL2, STK36, HSPH1, SPTBN1, ROR1, CDKL1, GNAI3, GSK3B, TEAD1,
TRIB1, TAFAZZIN, MAP3K20, PRKCI, HSPA4, ERBB3, STAT1, FGFR1, GOLGA4, SOCS4, BRD1, PRKACG, CAMK1D, PYGO2, CITED1, LRPAP1, LIN7C, MED12, ZBTB33, GSC, QKI, RASSF4, TBL1XR1, GRK4, PRKAA1,
CAMK1G, RASSF2, GRK2, JUP, H2BC15, MBD2, GSK3A, PHAX, GIN1, STX11, DNAJC28, MAPK8, CTNND1, PIAS4, HSPA5, KRCC1, NKX2-5, ARRB2, CDC5L, ACVR2A, UBLCP1, STYK1, RYK, CDK5, CDKL5,
MAP3K13, MARK3, MAP1LC3B, HRAS, BTRC, USP39, NEDD4, PXK, MAP2K5, CDK4, UHRF1, PRKG2, DDR2, FGFR2, PDGFRA, NLK, MAPKAPK2, TWSG1, NEB, LEMD3, DYRK1B, RIPK1, DVL2, CUL1, CDK2,
NRK, HSPA4L, SOCS7, CDC7, MAP4K5, MAPRE1, TFG, BRAF, WEE1, MOB1B, MUSK, PEX19, NEDD8, CEP43, EIF2AK2, PIK3CB, KRAS, NEK9, PIK3R4, MAPK8IP3, HOMER1, SOCS5, MSN, EMD, PROP1,
UBTD2, LRRFIP2, H2BC9, HYOU1, BRSK2, BMX, NIM1K, EPHA8, C8orf76, CCND3, PHLDA3, RIPK2, SRPK3, PSKH1, STX12, APCDD1, DLG1, CALU, TRIB2, ZMYND8, TBCK, RASSF3, ADNP2, DYRK2, PSMD1,
MASTL, PDPK2P, MARK4, NEK3, TBK1, HERPUD2, ROCK1, EPHB6, MAPK8IP1, MAP3K15, MAP3K6, PRKCA, CSNK2A2, RAB31, BRD3, HMGB1, IBTK, CSNK2B, TLK2, MAPK6, UBFD1, ELOB, MXD3, H2BC10, MPP1,
GNAI2, ABI1, STRIP1, GRK6, CCND2, CILK1, TGFBR1, CYLD, PSMD10, ACTN4, SUMO2, DKK4, VCPIP1, MOB1A, SRPK2, KAT2A, ARAF, CHD8, GABARAP, FBXW7, PPP1R2, TARS1, EZH2, PYGO1, AXIN1,
RPS6KA4, STUB1, AKT3, SFN, RHOA, SNX6, MAPK13, OXSR1, HDAC1, WNT11, SRC, EPHA7, NEK10, ERLIN2, MAP3K12, HSPA9, MAP4K3, PTPN11, SOS1, ZC3H7A, FBXW11, CDK17, IRS1, PRKCZ, AURKA,
BRWD1, RSKR, CAMK1, SIRT1, MAP2K2, PRKD1, FTL, ALK, SOCS1, CD274, KHSRP, STK33, EMC2, TRIM28, SIAH2, RPS6KC1, ENY2, TESK2, EPHB4, CDK9, STK4, SMAD3, ROBO1, JAK1, NRAS,
STK17A, LRP5, PLK2, HIPK1, PAK4, VTI1A, TTC1, RGS3, UBQLN1, SOCS3, RAC1, RASSF6, CDKL4, PHKG1, CSNK1G3, SGK1, RAF1, WEE2, PAK2, PRKG1, MRPL47, PEAK1, CDK7, RUNDC3B, ACTN1,
RPS6KB1, SMARCA4, DENND5A, PRKCH, H2BC13, TRAF6, TRAF1, NEK4, MAP2K3, AKT1, IFIT2, IGF1R, TSC2, MDM2, NOTCH1, QARS1, PRKACA, YWHAE, NEK11, BRD4, RAB27A, UHRF2, AGGF1, MAK, TNNI2,
NBN, PKN1, TAX1BP3, FAF1, INVS, SLMAP, PAK5, RHOC, STK3, SIK2, EPHB2, SOX7, PPP2R1A, IRS2, MAP4K2, WNT5B, PAK6, TRIP10, DKK2, WNK1, NAPG, CSNK2A3, YWHAB, JRKL, HHEX,
MAP3K11, TAF1, PTK2, TLE4, PAK3, RPL23A, WNT4, STK17B, NRBP1, SNX32, PTPRF, PKN3, PLK1, CDK12, YWHAQ, STK40, CTNNB1, CALR, APC, CAMKK2, EEF1D, UBTD1, GABARAPL2, STK35, VPS35,
DKK1, ULK1, CDC42BPA, SKA2, CENPO, PIM3, HIPK3, SCYL2, VRK3, FGFR4, RCOR1, SIX4, SQSTM1, ACVR1, HGS, HIP1, EPHA2, MESD, ZAP70, GAD1, STK24, HSCB, MAP2K1, STX1B, DDAH2,
MAX, PSEN1, TAOK1, SESN3, GAK, STK32B, CSNK1G1, SAV1, MESP1, MAPK1, MAPK9, CPNE1, BRAP, ARFIP2, CDC42BPB, EIF2AK3, DNAJB6, SMURF1, DYRK1A, BAG3, PTEN, MAP3K19, MRPL40, STRN3, WNT5A,
MELK, PRPF40A, TRIO, PIM1, GRB10, MAP2K4, CRKL, DST, PPP2R5C, PLK3, AURKB, STK25, BARX1, ARFIP1, CAND1, SOX4, LIMK1, RPS20, BRD2, KIF2C, KALRN, GRK5, IQUB, NRDC, SRPK1,
IRAK4, FOXL1, CLK3, DVL1, RIOK2, UBXN2B, MAP1B, SIX3, ZDHHC13, CDK19, LIMK2, TP53BP2, STK38L, SIK3
